Organism: Homo sapiens
Source: singleCellBase
Tissue: Breast

Markers, PMID 32790115 (5):
S100A4 PDGFRB ITGB1 COL1A1 THY1

Markers, PMID 32790115 (1):
MCAM

Cell type: Fibroblasts, Breast
Subtypes: Differentiate perivascular cells
Papers: Stromal cell diversity associated with immune evasion in Human triple-negative breast cancer
